endoplasmic reticulum tubular network
Danio rerio, Gene Ontology annotations

A subcompartment of the endoplasmic reticulum consisting of tubules having membranes with high curvature in cross-section.

Identifier: GO:0071782
Synonyms: ER tubular network
Parent terms: is a endoplasmic reticulum subcompartment
Child terms with annotated genes: endoplasmic reticulum tubular network membrane (3)
Aspect: cellular component
Evidence codes: IBA biological aspect of ancestor

Genes annotated directly: is active in, IBA (7):
lnpka, lnpkb, parp6b, reep1, reep2, reep3b, rnf41

Further genes annotated to more specific terms (1):
- zgc:158270 (zgc:158270)
